ghrelin
Homo sapiens, Harmonizome dataset GeneRIF Biological Term Annotations

Set type: biological term
Association: gene-biological term associations from literature-supported statements describing functions of genes
Measurement: association by literature curation

Genes (74):
- FSHB (follicle stimulating hormone subunit beta)
- CGA (glycoprotein hormones, alpha polypeptide)
- CORT (cortistatin)
- COPA (coat protein complex I subunit alpha)
- ADIPQTL4 (Adiponectin, serum level of, QTL4)
- PYY (peptide YY)
- PTGIR (prostaglandin I2 receptor)
- NFKB1 (nuclear factor kappa B subunit 1)
- PCSK2 (proprotein convertase subtilisin/kexin type 2)
- KLF4 (KLF transcription factor 4)
- CCK (cholecystokinin)
- CPB2 (carboxypeptidase B2)
- CRP (C-reactive protein)
- LYPLA1 (lysophospholipase 1)
- MAPK3 (mitogen-activated protein kinase 3)
- IL6 (interleukin 6)
- RPS6KB1 (ribosomal protein S6 kinase B1)
- HSPA1A (heat shock protein family A (Hsp70) member 1A)
- MLN (motilin)
- NPY (neuropeptide Y)
- ARRB1 (arrestin beta 1)
- NAMPT (nicotinamide phosphoribosyltransferase)
- MTOR (mechanistic target of rapamycin kinase)
- FTO (FTO alpha-ketoglutarate dependent dioxygenase)
- MAPK1 (mitogen-activated protein kinase 1)
- GHSR (growth hormone secretagogue receptor)
- IGF2 (insulin like growth factor 2)
- GPR39 (G protein-coupled receptor 39)
- GH1 (growth hormone 1)
- RETN (resistin)
- BDNF (brain derived neurotrophic factor)
- MBOAT4 (membrane bound ghrelin O-acyltransferase MBOAT4)
- OXT (oxytocin/neurophysin I prepropeptide)
- LEP (leptin)
- NTS (neurotensin)
- SERPINE1 (serpin family E member 1)
- PRL (prolactin)
- NUCB2 (nucleobindin 2)
- GHRH (growth hormone releasing hormone)
- LEPQTL1 (Leptin, serum levels of)
- CRH (corticotropin releasing hormone)
- PPARG (peroxisome proliferator activated receptor gamma)
- IGF1 (insulin like growth factor 1)
- EGFR (epidermal growth factor receptor)
- NTSR2 (neurotensin receptor 2)
- SLC18A2 (solute carrier family 18 member A2)
- CCDC116 (coiled-coil domain containing 116)
- GCG (glucagon)
- CD40 (CD40 molecule)
- SST (somatostatin)
- SRC (SRC proto-oncogene, non-receptor tyrosine kinase)
- TBXA2R (thromboxane A2 receptor)
- INS (insulin)
- IGFBP3 (insulin like growth factor binding protein 3)
- GAST (gastrin)
- PPY (pancreatic polypeptide)
- ADM (adrenomedullin)
- AKT1 (AKT serine/threonine kinase 1)
- POMC (proopiomelanocortin)
- TNF (tumor necrosis factor)
- MAP3K5 (mitogen-activated protein kinase kinase kinase 5)
- PTGER3 (prostaglandin E receptor 3)
- LEPR (leptin receptor)
- PCSK1 (proprotein convertase subtilisin/kexin type 1)
- GHRL (ghrelin and obestatin prepropeptide)
- NOS3 (nitric oxide synthase 3)
- PON1 (paraoxonase 1)
- AGTR1 (angiotensin II receptor type 1)
- GNAS (GNAS complex locus)
- AGT (angiotensinogen)
- APOA2 (apolipoprotein A2)
- ADIPOQ (adiponectin, C1Q and collagen domain containing)
- CXCL8 (C-X-C motif chemokine ligand 8)
- PYY3 (peptide YY 3 (pseudogene))
